Organism: Rattus norvegicus
Source: Gene Ontology annotations
Aspect: biological process
Evidence codes: ISO sequence orthology

Genes annotated directly: acts upstream of or within, ISO (5):
- En1 (engrailed homeobox 1)
- Fgf8 (fibroblast growth factor 8)
- Gbx2 (gastrulation brain homeobox 2)
- Lrp6 (LDL receptor related protein 6)
- Wnt1 (Wnt family member 1)

Further genes annotated to more specific terms (4):
- Hes1 (hes family bHLH transcription factor 1)
- Hes3 (hes family bHLH transcription factor 3)
- Kdm2b (lysine demethylase 2B)
- Ssbp3 (single stranded DNA binding protein 3)

GO term: midbrain-hindbrain boundary development
The process whose specific outcome is the progression of the midbrain-hindbrain boundary over time, from its formation to the mature structure. The midbrain-hindbrain domain of the embryonic brain is comprised of the mesencephalic vesicle and the first rhombencephalic vesicle at early somitogenesis stages.
Identifier: GO:0030917
Synonyms: isthmic organizer development; isthmomesencephalic boundary development; isthmus development; MHB development; midbrain-hindbrain orgainizer development
Parent terms: is a animal gross anatomical part developmental process; part of brain development; part of rostrocaudal neural tube patterning
Child terms with annotated genes: midbrain-hindbrain boundary initiation (1); midbrain-hindbrain boundary morphogenesis (4); midbrain-hindbrain boundary maturation (1)
